Organism: Mus musculus
Source: Alliance of Genome Resources curated wild-type expression
Aspect: anatomical structure

Genes expressed here (8):
- Gsdmc2 (gasdermin C2): (TS28, RNA in situ) PMID:17350798
- Gsdma2 (gasdermin A2): (TS28, RNA in situ) PMID:17350798
- Gsdmc4 (gasdermin C4): (TS28, RNA in situ) PMID:17350798
- Gsdmc (gasdermin C): (TS28, RNA in situ) PMID:17350798
- Gsdma (gasdermin A): (TS28, RT-PCR) PMID:17350798; (TS28, RNA in situ) PMID:17350798
- Pcna (proliferating cell nuclear antigen): (TS28, immunohistochemistry) PMID:17350798
- Gsdma3 (gasdermin A3): (TS28, RNA in situ) PMID:17350798
- Gsdmc3 (gasdermin C3): (TS28, RNA in situ) PMID:17350798

Structure: stomach cardiac region
Identifier: EMAPA:35811
Parent terms: is a stomach region; part of stomach
